# reuniens nucleus (medioventral nucleus) of thalamus

Organism: Homo sapiens
Source: Harmonizome dataset Allen Brain Atlas Prenatal Human Brain Tissue Gene Expression Profiles
Set type: tissue
Association: gene-tissue associations by differential expression of gene across tissues
Measurement: gene expression by microarray

High expression (1641):
RBPJL, MESP2, REX1BD, EXOC3-AS1, DYNLL2, LOC440180, NANOGP1, C22orf46P, HPD, RNASE13, LOC440570, FLJ34521, ADGRF3, TMEM121B, LINC00334, HOXD13, ZNF566, TP53INP2, CIZ1, TRPV3, SPOCD1, CLEC11A, MED7, LINC01559, LOC100131943,
CFHR1, USH1G, CCIN, MEDAG, STRN4, PPP1R16A, SP7, TNFSF12, FFAR1, CLDN25, ISM2, RHO, SCAP, CACNG4, ZC3HC1, SLC6A19, ZNF436-AS1, BMP2, OR10A6, RELT, LOC100128843, ZAR1L, DEFB129, TMEM151B, LOC284825,
LHB, TUBA3D, PLEKHN1, CBLL2, AMN, SF3A3, MAN1B1-DT, KLC2, GLG1, R3HDM2, ZSCAN1, UPB1, BHLHE23, PYCR2, CD27, CNBD2, DIO3, TBX19, SLC48A1, DOK2, HOXC4, VWCE, MATCAP2, G0S2, COX6B2,
OR5B17, ARTN, JADE3, ANXA2R, MNMIP1, ADM5, OLFM4, DCDC1, MARF1, SLC38A8, PITX3, SNX11, COL6A3, LLGL1, LENG8, GNL3L, CALY, PLA2G12B, LIMS2, SLAMF6, MSL1, MAS1L, SEPTIN3, POU6F2, LOC284242,
ZNF385A, ZNF354A, S1PR3, SIX3, KRTAP13-4, ZNF362, KRT81, KRTAP10-8, CCNQP1, HCAR3, LOC642661, FSCB, CALCR, UPK3B, LOC400943, OR4C16, ULBP1, CDK18, TMEM51-AS1, RTN3, N4BP1, DOCK3, ZAN, BLMH, TMEM143,
KRTAP10-12, MYSM1, ADIPOQ, PSME3, B4GALNT2, GALR3, MECOM, TAOK2, IL12RB1, PNMA5, SYT15, NSG1, RNF183, SLC22A20P, TNS1, ZBTB22, TSPYL2, ZNF483, GFRA2, HNRNPU, OR2T2, CHRNB4, EXTL1, AGO3, LACC1,
KRTAP10-9, PRR5, ATP8B3, LOC100129104, ZSWIM3, NOP56P2, ZNF544, NOVA1, HNF1A-AS1, PWARSN, GNB3, CYLC1, ENO2, IL17RE, SSTR3, WFDC10B, SLC26A11, ZBTB43, PCDH19, MYBPC3, LRRC55, CELA2A, ZNF646, MRPL52, GGNBP2,
FGF3, LINC00668, KATNAL1, ECH1, GPC3, GABRQ, ZNF777, SHOX, ZNF479, LOC339059, ADRA2B, CDK5R2, SKI, PRPF4, OR10H4, GABRR3, NPRL3, LOC401052, TGIF2LY, CD101, LRRIQ4, ILRUN, SERPINB7, IGF2-AS, LINC01341,
ENPP4, KATNB1, OR51B5, KRT3, CRYBB3, TPRXL, DSCR8, CFAP46, OR8H2, ZNF365, MARCHF1, RRH, RNF167, PALM2AKAP2, SYPL2, FLJ20712, UBN2, ASCL5, SURF4, GDPD1, ANKDD1A, LCE1C, AGBL4, CCL24, OR4A47,
HPCAL4, LRRC4C, CYP26C1, MYH14, PMCH, PMCHL2, TMEM140, SYT1, ZC3H12D, OR10H2, LOC728100, MS4A1, RNF115, CXCL5, SAR1A, MROH6, PRELP, MAGEB18, OR5P2, TRIM52, ANKRD40CL, PRLHR, ACVRL1, REV3L, PSMB11,
NEAT1, MAFF, ZNF267, LINC00847, FCER1G, CCHCR1, KRTAP5-3, CDKN2A-AS1, PPY, SLC7A14, FCRL1, PIAS1, SECTM1, BTBD18, MEG3, LHX1, SACK1F, CDH13, TMEM175, NAT2, OXT, MMP25, LINGO3, OR52E2, ABTB3,
PPP1R15A, FAM133A, TGOLN2, FBXL14, ACOT12, PIM3, SLC32A1, SDC3, SLC35F4, UMPS, ANXA8, TRIM60, ADGRL1, SMCO3, BRINP1, GABRB1, RNPS1P1, NSD2, SPMIP2, SYT16, FFAR4, CPT1B, ASB16-AS1, DIO3OS, DND1P2,
MGC15885, BPIFA3, FAM171A1, ELN, NSUN5, IFNL1, ZNF804B, RHOH, GAD2, LMTK2, USP51, THOP1, TAPBP, KRTAP6-1, LRCH4, MDGA1, POPDC2, PLCXD3, RNF44, CYP4A11, ADAM7, PRDM12, ERCC2, PCBP1, CSRNP3,
DCAF10, OR4D10, HGS, ZNF630, DOK7, CASC3, CELF4, GPR52, HTR5A, SMCR5, LOC100128288, CDRT15P3, PEX26, LOH12CR2, LARS2, FLJ38576, NSD3, SLC22A10, LINC01126, LMTK1, HGD, TNFSF8, IP6K2, GABRA2, BSCL2,
GRIP2, GRIN3B, ALOX12, SOS1, PEG3, CFC1, OR14C36, CNKSR1, CELA2B, CADM1, MIR600HG, CUEDC1, PRRG1, NACC1, DNAJB3P, EVL, GRPEL2, TBC1D24, OR1E1, TAP2, STRC, PPP1R9A, NEBL, ATG9B, LAMB3,
NXNL1, NOS1, POM121B, ATP6V1A, IRF8, CT55, ASB4, RSPH3, KCNC1, MSRB2, ARPC1A, NOX5, SLC3A1, PYGO2, CTRB1, IAPP, KRTAP6-3, MTPAP, MYH8, BIN1, RTBDN, PLA2G2C, SETD5, TTC9, EHBP1,
TRIM42, PITX2, TENM2, RHOF, MSH4, TNMD, PLEKHM3, RREB1, CLPS, UBTFL1, NEUROG3, S100PBP, EXOC3L2, RCOR3, KCNMB2, PGAM1P5, PGAP6, SLC5A2, FGF5, RASA1, CRACR2B, KCNH4, PP14571, RFPL1S, TERF2IP,
KCNA5, KRTAP5-10, WBP2, PCDH8, LINC00999, N4BP2, C12orf56, IL17RA, NANP, METTL4, JAZF1, PLEKHA6, WDR72, HOXC6, CACNG2, PABPC1L2B, FNDC9, RTKN, PSMD1, OSTN, OR2L8, DIRAS3, RHPN2, MAGI1, PRKG1,
SLAMF8, GFRA4, APOA5, CEP126, NMUR1, TCN1, KRTAP3-3, PHGR1, VPS35L, PRIMA1, PFKFB2, SPTB, CATSPERB, TOMM20L, PSORS1C2, CLDN11, KCNT2, RHOXF2, MYO15A, RNF5P1, COP1, CTAGE10P, SNHG20, RALB, RIT2,
NPVF, LINC00997, FBXW10B, CSF3R, AGBL1, LCE1D, LOC100132240, FLJ30679, GRIA4, EPHX3, TTLL12, LIPE, PAQR7, CRIM1, MDGA2, FADS2, SCN2A, BARX1, NCCRP1, MTPN, TMCC1, LOC100132147, CDH7, PNMA2, RFTN1,
PABPC1L2A, COMMD5, CTAGE1, PAX9, KCNH6, RAPGEF1, PNPLA5, MYPOP, OCIAD1, CDSN, FHIT, POLR1G, PDP1, DEFA4, LOC400553, FOXA1, SNHG14, EIF2AK2, CSMD3, SPINK6, ZNF843, FAM47B, TRDN, B3GALT6, SCAMP1,
KAAG1, LRRC69, PROP1, STAB2, CSNK1G2, OLA1, GEMIN8P4, EGFR, LRRC41, PACS1, RRAGB, TPSG1, OR10R2, MUC2, PLXNC1, GPR151, NKX1-2, NDRG4, RAB6B, LOC644135, SFMBT2, ESPN, TMUB1, REEP2, EID1,
FZD9, PNLIP, EGFL6, OR5B21, ZBTB8B, ADAMTS20, CDC42EP2, ISOC1, WDR77, PPM1K, PDGFA, SLFN5, MESP1, ZSCAN12, EYS, ZNF814, TAS2R45, C12orf42, KBTBD8, EFR3A, SIDT2, PRORSD1P, PRDX3, TLR2, SOS2,
CD1B, RASA3, PRRG3, STOX2, ARX, B3GAT1-DT, SCUBE1, MYCBP2, CYP2A13, MTBP, THTPA, ENTPD4, ARL14, DAGLA, MAP2, LOC150519, OR10A5, GDF6, MUC3A, SMAD7, SST, LOC100128164, UTP23, PCDH15, SLX4IP,
TLR9, TCAF1, GRM8, HTR2C, MRPL46, DTX4, VSIG10L, IL36G, ZNF556, ZDBF2, GLIPR1L2, PCDH11X, LRRC66, MEGF8, OR5M9, NPAP1, KRTAP5-5, PIGZ, TMEM207, GABRB2, SLC25A31, EMSY, AQP3, EID2B, OR4C11,
DLK1, PHKG1, MAGEC2, CYP26A1, BBS4, SND1-IT1, LRRC10, AVPR2, ARHGEF15, CDH8, SPINT3, FGF17, LINC00661, TNRC6A, OR4M1, KIAA1143, IL10RB, MYH7, DZIP3, NKX2-2, BRICD5, CFAP74, ZBTB1, OR5I1, ZBTB45,
SERPINA1, TMEM215, FAM43B, DSTYK, SLC7A4, PRR12, KCTD8, CIMIP1, HGC6.3, ADRA1D, C6orf15, BAD, NMS, CSDC2, APOOL, GNRHR, CFAP263, HRH4, NCOA7, AMPD2, KRT35, UNC5C, TBC1D10B, NOP56, L3MBTL1,
OR10V1, CSHL1, LINC02076, LOC388692, DACT2, HRH3, PTPRT, OR8D4, LRRC38, CYP4Z1, CCR10, LOC100129935, TM4SF4, RNF168, ZNF677, CHRM3, C1orf220, RIC8B, PITPNM1, SLC17A3, NMNAT2, NCBP3, ZNF648, KCNK3, ERAS,
SCAPER, PLEKHB2, UBXN11, RSPO1, MUC3B, GPHA2, TREML2, STAT4, SLC26A1, CDH23, OR1C1, TMX4, PMFBP1, CORIN, BOLL, TUBA8, TSHZ2, MAP3K13, SPDYE1, LRRN3, RIMS1, EPPK1, KRT18P65, TLCD4, PTCHD1,
ENOX2, ZNF519, PARP10, HMX2, METTL2B, USP27X, NDST4, PCDH17, CIB4, ARHGEF10L, ZBTB16, ZIC4, AAR2, LCE3D, STEAP1B, PTPN7, RFPL3, TRIB2, KLHL17, TUBBP6, DGKH, CAMTA2, CALB2, GABRA4, RGS8,
CD83, SCN9A, ARFRP1, GRN, NRXN3, GKN1, PRSS36, CPEB2, GPR37L1, SIGMAR1, PCK1, ADGRD1, ANKRD30B, JARID2, SESN2, POLE, MIA2, HSP90B1, TMEM235, ADAM20, S1PR2, GAPVD1, DKFZP434A062, SPAG4, LNPEP,
FAM161A, LOC145837, MPHOSPH8, CCDC160, PUM1, SLC6A10PB, ISL1, TRIM4, LANCL2, LOC100131471, CXCL13, DUX4L15, CAMKMT, SGCZ, HTR1E, SLC12A5, PXK, TCERG1L, TSPAN10, XKR4, PKIA, PLSCR5, WWC2, FEZF1, AADAT,
PDCD6, MED10, BSPRY, TRIM74, RAB1B, GSPT2, DIRAS2, OR1D2, ZNF251, WASH2P, CD1C, PARP8, NIBAN2, GAN, CACNA1G, PLAC4, OR51E1, PTGS2, RTN4R, TCEAL3, SASH1, ACR, MVB12B, PCDH11Y, DNAH2,
MCTP2, RAB9B, EPB41L1, KCTD16, KRT86, USF3, APH1A, PNLIPRP2, CFAP53, TCEAL6, PLA2G1B, HTR3C, GRIK2, FAM238C, RAMP3, FBLN2, PLA2G4C, TAS2R14, PLD5, TSPAN8, USP27X-DT, NOS1AP, CADM2, ZP3, CALR,
PER3, CYFIP2, ZNF25, ARMCX2, FLRT3, LINC00852, SUGT1P4-STRA6LP-CCDC180, PGAP2, FBXO27, TEDAR, PYGO1, IL17A, PSMD10, CDH10, NIPAL3, NPPC, ST8SIA4, NAA35, SLC6A1, RPLP1, GSK3B, NAALAD2, SLC51A, KRT85, OR4X1,
OR1J4, GJB3, AP5B1, PPP1R3D, IGSF1, RHOXF2B, ABCA5, ZPLD1, COLGALT1, LY86, GPR142, SRCIN1, DIRC1, C22orf42, HECTD2, NSG2, RAB11FIP1, CHST5, BRD10, ZBTB4, HNF4A, PDE4B, ZCCHC18, DUSP26, NMB,
ALKBH5, CELF6, ESRRG, ZMAT4, RPL7L1, CXCR5, SLC10A4, HPCAL1, SLC37A3, IMPG1, RAB38, ZNF585A, CCDC30, LOC642441, RUNDC3B, ZNF264, SLITRK1, SNRPN, ANKS1A, RASAL2, RALA, FAM131C, RIMS4, LOC51145, FEM1B,
SLC35E3, GALNT11, MTHFD2L, CRISPLD2, WASHC2A, PRR29, OXGR1, PKD1P1, WHAMMP3, KIF3A, CLEC1A, MAST2, ZIC2, XCR1, B3GNT3, B3GNT1, SIRT6, LILRA3, C5orf22, PRDM4, NGEF, LILRA1, HIPK3, FLJ21408, MMD,
CACNA1H, SPDYA, SGSM1, KIAA0087, GP9, OSBPL7, SYCE1, RORC, TAFA4, SATL1, EIF4ENIF1, KIF5C, NKX2-5, ZNF627, PNMA8A, PATJ, LOC644794, PASK, SEMA4A, RCAN2, LOC100130856, LOC780529, KRTAP10-6, SCIN, LOC646976,
TMEM59L, POLM, TMEM41B, ZNF396, FYB2, NDUFB2-AS1, RYBP, KCNJ15, ABLIM3, DENND2A, DKK4, APOLD1, PDGFB, DYDC1, FRRS1L, FAM13B, LOC100240734, TMEM278, GAD1, CYP4F8, MYL10, PCDHB3, FAM81B, CDKN1C, ATP7B,
UGT2A3, TSPEAR-AS2, PARM1, OR4C15, FBXO6, TMEM117, RHNO1, GSG1, LOC100288929, ANKIB1, TMCC3, PALM, RASL12, BLCAP, TTN, ARHGAP36, WHR1, ZNF445, ESR1, ZFP42, GGA3, LRRC37A3, GRM5, CD4, DNAH7,
KCNB1, PROX1, LRRTM3, ZIC1, TPH2, LOC344593, SYT10, SAXO1, TMEM94, LINC01106, SYT13, CD55, ANKRD7, FAM47C, UPP1, REG3G, PRR18, TNFRSF10A, MTCL2, IGFL3, CYP24A1, SCML4, KIF24, KIF17, NOS3,
AFM, RAB27B, FAM9B, WNT7B, PERP, LRRIQ3, GOLGA2P11, LRP1B, ONECUT1, PDZRN4, RNLS, HYCC2, HCRT, P2RY13, PRLH, KRT18, LRFN5, SLC25A45, ERICH3, BGN, TUBB8, SLX4, HSD11B2, SIGLEC8, SCGB2A1,
SSTR1, TMEM130, GPR176, NDUFB1, SLMAP, MYH2, RAB3B, DNAAF4, TLCD2, ANKRD6, KCNJ5, GGT8P, GPR173, BCORL1, RUNDC1, KIF6, POU2AF2, GPR119, ZNF844, DLAT, GVINP1, CD3E, ADARB2-AS1, MOAP1, ZIM2,
PAX1, NTNG1, SIT1, SLITRK6, PREPL, MX2, TMEM258, PAH, KLRD1, GJA8, ALDH5A1, PRR25, ZNF735, SESTD1, CYP1A2, GABRR1, VGF, SOX13, CFAP90, CHRNA2, NAP1L3, OR5H1, EHBP1L1, IFNLR1, CLIC5,
RTL4, HOOK1, GPX1, CFAP276, MRPS9, SIK2, LOC645769, SMIM10L2A, OR13J1, ECEL1, SMARCC2, LIM2, CPEB3, PTMS, OR8B3, VAT1L, CMKLR2, GALP, AGL, SP8, GRIN2B, HTR7P1, EIF1AD, ZNF329, KRTAP5-7,
MSANTD1, PRLR, PCDH7, DYM, OR7G2, HIF3A, SIRPD, MCHR1, QPCTL, OTP, ZNF358, LGI1, SBK1, OTUB2, LHFPL5, NAPSA, GNRH1, TMEM229B, LRRC74BNL, ALOX12B, CDC42BPA, ANKRD55, SLC24A4, HCRTR1, ARID5B,
RANBP17, NTRK2, MAP3K2, TRIM23, RCAN3, STS, CYP2A6, KRTAP22-1, AOC4P, LRATD1, VWC2L, OR6N1, ZNF471, RAB14, TMED8, PNMA6A, MAGEB16, AQP6, SPDYE5, PCLO, SEZ6L2, SYNM, LCE4A, FCER1A, SIK3,
TCN2, RBP4, TRAF7, MIR7-3HG, U2AF2, LRRC9, NLGN4Y, UGT1A9, SNRNP70, ALPG, PAXIP1-AS2, ZNF773, EPN1, IFI27, CCDC62, IFITM10, RAPGEF5, STAR, DCUN1D1, KRT78, RAX2, THEM4, BBS5, SSTR4, BMPR1B,
L3MBTL2, OPTN, ARMC2, SLC9A7, RPA4, PLCH1, GPR25, FAM161B, FAM216A, MACC1, ADAT3, NEXN-AS1, SEMA3G, EPCIP, GPR62, CCDC148, CGN, OLIG3, SPSB2, TBC1D28, ASCL4, UCP1, ANK3, COL21A1, SRD5A1,
TIGD1, PRKCG, HDAC4, CTXN3, BRINP3, OR13A1, TSPYL5, TOR1B, LOC100131564, TSPOAP1, SLC5A1, TYR, SGTA, DLX6, SPANXB1, TMEM82, NEGR1, RTP1, MAB21L3, LINC01599, AFAP1L1, TNP2, HCN4, KIAA0319L, CCDC181,
PDZK1, TMEM185B, OLMALINC, RGS13, LOC100288911, GABRA3, AVL9, ANGPTL6, SPOCK2, KNOP1, MED9, CAMK2B, A4GNT, BICDL1, GABRG1, GJA5, PAK6, SPTBN1, PLEKHA1, FBXO11, PEX39, CARNS1, KRT76, VWC2, DDC,
IGSF5, PNMA3, MARCHF11, LINC00115, AAGAB, SH3KBP1, CNTNAP1, LOC202181, COX18, GALNT9, TRIM72, OR6C65, AK7, SHC2, GPR83, SNPH, PACSIN1, AQP11, FGD3, CFAP45, OSBP2, IGFALS, BRD2, C7orf57, RAB11FIP2,
SYNGR3, SVEP1, UBFD1, LINC00623, GNB5, FFAR2, ADGRL3, AIG1, LOC100272217, KCNK10, S100A6, BMP10, C6orf47, ADGRA1, ITGB6, ZP1, TNRC6B, NR2F2, C12orf71, PCYT1B, UGT2A1, MAGED4B, MINAR2, ASB12, RTN4,
LOC649294, VPS52, PPP1R3E, DGKA, OLIG2, ANKRD28, TNFRSF17, PRTN3, GPR82, MAGEL2, LOC643201, KANK3, FAM169A, FLG, TPRG1L, GCNT3, OXER1, SLC5A7, OCM2, STK11IP, CAMK1D, CFAP126, ANO7, MINDY2, WHAMM,
KLHL4, NME5, WSCD2, SCN3A, AGER, CFAP52, PSD2, AIPL1, FKBP8, NME9, ZNF503, KRT15, ACAD11, MAN1A2, MIB2, DIPK2B, EIF4G3, PLCB4, NR4A1, PWWP2B, DEFB4A, NNAT, OVCH1, DKFZp434L192, LOC440895,
FAAH, APRG1, AMBRA1, DPYSL5, CDHR2, KRTAP5-AS1, OR5AP2, CNTN4, RIMBP3, PHF20, SLC35E4, CRYGA, ZBED10P, FRZB, OLFM3, HBEGF, ESYT3, KCND2, GPLD1, HSD3B7, KCNQ5, GEMIN5, ARHGEF10, ITSN2, NMBR,
SH3BGRL, GALNT15, CHGB, DNAJC3-DT, NDST3, TRIM66, TCAP, CHRM2, NDN, FAM120B, AHI1, PPP1R42, KSR2, SCG2, CPNE2, TRIM58, ZIC3, UCHL1, VN1R1, BARHL2, RAB30, GARRE1, CDK13, MMP17, DRC1,
NBDY, TCF7L2, PLCB1, ATP13A2, CALCA, FAM184A, EBF4, PLEKHG6, RAB42, FIMP1, ZFHX2, PAX6, MAOA, BRAP, HSFX1, DDX24, MSTN, ASIC3, ABCA13, PPIP5K1, CA5A, CFAP107, NF2, MYLK4, LOC401176,
CACNG8, TEX14, RASSF5, LINC-PINT, TSPAN7, TMEM132E, KCNC2, MGC12916, ERCC6L2, GPX4, SNTG1, FAM219A, RFX4, SRP72, SPRN, LOC389033, TPBG, TP53BP1, ANKRD30BP2, FOXC1, PEG10, ELAPOR2, TDRD12, DNAJC30, SEC31B,
CABLES1, ASB2, KIF12, AADACL3, MINAR1, GPRIN2, CFAP61, GABRA6, EPS15, VGLL3, SMTNL1, CCDC184, SLC22A1, PGBD4, HOXA9, INHA, FGF7, KLC3, ST8SIA6, GUCY2GP, NEU4, FAM47A, IFNAR2, TECPR2, SYNDIG1L,
CA10, CXADR, EFNB3, CASKIN2, MMP10, LRIF1, ZNF654, ATPSCKMT, NXF5, UCN2, FAR1, OR4F21, CCDC149, RIMS2, SOST, GTF3C4, PITHD1, CREG2, CEP295, ERC2, CDK14, TECPR1, ASPHD2, AKAP13, GAL3ST1,
LINC00593, PFKP, ITPKB, LOC100294362, UBE2Z, TMEM277P, TFAP2B, SHOX2, NFYC-AS1, UBE2E2, PRXL2B, CHST1, RGS11, KLRG1, FAAP100, LOC730234, CYB561, RHOG, KCNK17, KRTAP5-2, MAGI3, FADS3, DTNBP1, LINGO2, OXR1,
SLC12A9, XKR5, DEPTOR, OR1F1, FREM2, GAPDHS, VAV3, PDE4C, SYTL2, ERAP1, BMX, CA8, ARL8B, NFKBIZ, SULT2B1, SLC16A12, OR7E91P, COPS6, EPHB2, TP53TG3, CFAP91, QPCT, MRPS34, ODAD4, LINC00470,
RTL9, STON2, PGPEP1L, DPP9, TIAM1, E2F6, MALL, PAGE2, GPRC5D, CFAP65, SYTL5, SETDB2, FAM167A-AS1, BLID, MPO, XIRP2, GPAT2, DLEC1, C1orf21, MT4, NWD2, CT45A1, FNIP1, CNOT6L, CCL25,
CFAP58, DLX5, TDRD9, KLK1, IRX4, ZNF800, SPRR2G, PCDHA1, HOMER2, SMTNL2, ANKRD36B, CD247, XCL1, RNF32, LILRA4, LOC441728
